GO term: tRNA threonylcarbamoyladenosine modification
Species: Escherichia coli K-12
Database: Gene Ontology annotations
Description: The attachment of a carbonyl group and a threonine to the amino group of the adenine residue immediately 3' of the anticodon, in tRNAs that decode ANN codons (where N is any base).
Identifier: GO:0002949
Synonyms: t6A biosynthesis; t6A biosynthetic process; t6A tRNA modification; threonylcarbamoyladenosine anabolism; threonylcarbamoyladenosine biosynthesis; threonylcarbamoyladenosine biosynthetic process
Parent terms: is a tRNA modification
Aspect: biological process
Evidence codes: EXP inferred from experiment; IBA biological aspect of ancestor; IDA direct assay; IEA electronic annotation; IMP mutant phenotype

Genes annotated directly (4):
- tsaE (N(6)-L-threonylcarbamoyladenine synthase, TsaE subunit): acts upstream of or within, IDA PMID:22378793 | involved in, IDA PMID:22378793; IEA; IBA
- tsaC (L-threonylcarbamoyladenylate synthase): acts upstream of or within, EXP PMID:19287007; IDA PMID:22378793 | involved in, IEA; IBA
- tsaB (N(6)-L-threonylcarbamoyladenine synthase, TsaB subunit): acts upstream of or within, IDA PMID:22378793 | involved in, IDA PMID:22378793; IEA
- tsaD (N(6)-L-threonylcarbamoyladenine synthase, TsaD subunit): acts upstream of or within, IMP PMID:21183954; IDA PMID:22378793 | involved in, IDA PMID:22378793; IEA

Complexes and other annotated entities (1):
- YgjD-YeaZ-YjeE complex: involved in, IDA PMID:22378793
